myotube cell development involved in skeletal muscle regeneration
Macaca mulatta, Gene Ontology annotations

The process aimed at the progression of a myotube cell over time, from initial commitment of the cell to a specific fate, to the fully functional differentiated cell. This occurs as part of the process of skeletal muscle regeneration. Myotubes are multinucleated cells that are formed when proliferating myoblasts exit the cell cycle, differentiate and fuse.

Identifier: GO:0014906
Parent terms: is a myotube cell development; part of myotube differentiation involved in skeletal muscle regeneration
Aspect: biological process
Evidence codes: IEA electronic annotation

Genes annotated directly (1):
- TMEM182 (transmembrane protein 182): involved in, IEA
